Set: Amyloidosis MP:0000604
Species: Mus musculus
Database: Enrichr library MGI Mammalian Phenotype Level 4 2024
Set type: genes associated with a phenotype
Resource: http://www.informatics.jax.org/

Genes (14):
- Apcs (amyloid P component, serum)
- Apoa2 (apolipoprotein A-II)
- App (amyloid beta precursor protein)
- Cst3 (cystatin C)
- Ctsb (cathepsin B)
- Ctsk (cathepsin K)
- Ctsl (cathepsin L)
- Dysf (dysferlin)
- Il2 (interleukin 2)
- Mme (membrane metallo endopeptidase)
- Nckap1l (NCK associated protein 1 like)
- Relb (Relb proto-oncogene, NFKB subunit)
- Ttr (transthyretin)
- Zdhhc13 (zinc finger, DHHC domain containing 13)
